Curated Gene Ontology annotations of one organism
Evidence codes: ISS sequence or structural similarity

mitochondrial inner membrane (cellular component, GO:0005743)
- ND4L (NADH-ubiquinone oxidoreductase chain 4L): located in, ISS

Organism: Moniliophthora perniciosa FA553
